Cell type: Pyramidal cell, Nerve
Species: Mus musculus
Database: CellMarker 2.0
Cell Ontology: CL:0000598
Papers: Comprehensive catalog of dendritically localized mRNA isoforms from sub-cellular sequencing of single mouse neurons. BMC biology 2019 (PMID 30678683)
Tissue: Nerve
Condition: normal

Marker genes (3):
- Grin1 (glutamate receptor, ionotropic, NMDA1 (zeta 1)): experiment (PMID 30678683)
- Map2 (microtubule-associated protein 2): reported as Mtap2; experiment (PMID 30678683)
- Neurod6 (neurogenic differentiation 6): experiment (PMID 30678683)
